# actin filament organization

Organism: Candidozyma auris
Source: Gene Ontology annotations
Aspect: biological process
Evidence codes: IEA electronic annotation

A process that is carried out at the cellular level which results in the assembly, arrangement of constituent parts, or disassembly of cytoskeletal structures comprising actin filaments. Includes processes that control the spatial distribution of actin filaments, such as organizing filaments into meshworks, bundles, or other structures, as by cross-linking.

Genes annotated directly (2):
- B9J08_003299: acts upstream of or within, IEA
- CJI97_003374: acts upstream of or within, IEA

Further genes annotated to more specific terms (15):
B9J08_000803, B9J08_000184, B9J08_001823, B9J08_000587, B9J08_004138, B9J08_000076, B9J08_001432, B9J08_003478, B9J08_000561, B9J08_000492, B9J08_003471, B9J08_000810, B9J08_001137, B9J08_004935, CJI97_003552

Identifier: GO:0007015
Synonyms: actin filament organisation
Parent terms: is a supramolecular fiber organization; part of actin cytoskeleton organization
Child terms with annotated genes: actin polymerization or depolymerization (6); actin nucleation (7); actin crosslink formation (1); actin filament bundle organization (4); actin filament branching (1); actomyosin contractile ring assembly actin filament organization (1)
